# regulation of blood vessel diameter

Organism: Homo sapiens
Source: miEAA, miRPathDB GO Biological process mature

microRNAs (11):
hsa-miR-125b-1-3p, hsa-miR-126-3p, hsa-miR-133a-5p, hsa-miR-133b, hsa-miR-135a-5p, hsa-miR-144-5p, hsa-miR-146a-5p, hsa-miR-199a-5p, hsa-miR-29b-3p, hsa-miR-335-5p, hsa-miR-490-5p
